Organism: Escherichia coli K-12
Source: Gene Ontology annotations
Aspect: molecular function
Evidence codes: IBA biological aspect of ancestor; IDA direct assay; IEA electronic annotation; ISS sequence or structural similarity; RCA reviewed computational analysis

Genes annotated directly (3):
- htrE: enables, IEA; IBA; ISS PMID:20345943; ISS PMID:8102362
- elfC: enables, IEA; IBA; RCA PMID:12192075
- fimD (type I fimbriae usher protein): enables, IDA PMID:18369105; IEA; IBA

Genes annotated directly: enables, IEA; IBA (6):
yraJ, yhcD, sfmD, ybgQ, yehB, ydeT

GO term: fimbrial usher porin activity
A porin that acts in the assembly of fimbria together with fimbrial chaperone.
Identifier: GO:0015473
Parent terms: is a porin activity
